Organism: Mus musculus
Source: Enrichr library MGI Mammalian Phenotype 2017
Set type: genes associated with a phenotype

Genes (774):
Aars1, Loricrin, Abca1, Abcg5, Abl1, Ache, Acp1, Acta1, Actb, Actc1, Adam17, Adam22, Adcy8, Adgrg6, Adk, Aff1, Aff2, Afg3l2, Agpat2, Agrn, Agt, Agtpbp1, Ahi1, Akap11, Akna,
Akt1, Aldh1a2, Aldob, Alk, Alpl, Ank1, Anp32b, Ap1g1, Ap3d1, Apc, Hap1, Aprt, Aqp2, Ar, Araf, Arhgap35, Arhgap5, Arid3a, Arid5b, Arl3, Arpc3, Arrdc3, Arsb, Ash1l, Aspa,
Ass1, Asxl1, Atad1, Atcay, Atf4, Atm, Atp1a3, Atp2b2, Atp6v0a4, Atp7a, Atp8a2, Baz1b, Bbs2, Bbs4, Bckdk, Bcl2, Bcl6, Bclaf1, Bdnf, Bicc1, Blmh, Bmal1, Bmi1, Bmp5, Bmp6,
Bmp7, Braf, Bscl2, Bsnd, Bsx, Ca2, Ca5a, Ca8, Cacna1a, Cacna1h, Cacna2d2, Cacnb4, Cacng2, Cadm1, Camk2b, Camta1, Canx, Capn5, Cask, Casp3, Casp9, Casr, Cbfa2t2, Cbs, Cby1,
Ccnd1, Ccp110, Cd74, Cdk2, Cdk4, Cdk5rap2, Cdkn1c, Cdon, Cdx2, Cebpa, Celf1, Celf4, Celsr1, Cfl2, Cftr, Cga, Chd2, Chd7, Chn1, Chrd, Chrm3, Chrna3, Cic, Cisd2, Ciz1,
Ckap5, Clcn1, Clcn7, Cldn7, Clmp, Clps, Cngb1, Cnpy3, Cntn1, Cntnap1, Cntnap2, Col11a2, Col17a1, Col1a1, Col1a2, Col2a1, Col3a1, Col4a1, Col4a4, Col5a2, Cops5, Cpap, Cpeb4, Cplx1, Crebbp,
Crebrf, Csf2, Csnk2a1, Cst6, Ctbp1, Ctc1, Ctnnb1, Ctsa, CTSV, Cux1, Cxcr2, Cxcr4, Cyp11b1, Cyp24a1, Cyp27b1, Cys1, Dab1, Dazap1, Dbh, Dcx, Ddc, Ddr2, Degs1, Dgat2, Dhcr24,
Disc1, Dlg1, Dlg4, Dlk1, Dlx1, Dmd, Dmrta2, Dnaaf2, Dnajc3, Dnajc5, Dnmt3a, Dnmt3b, Dph1, Drd1, Drd2, Dsg3, Dsg4, Dst, Duox2, Dyrk1a, E2f4, Ebf1, Ebf2, Ebp, Edaradd,
Edn2, Ednra, Ednrb, Efemp1, Egfr, Egr1, Egr2, Ehd1, Eif2ak3, Eif4h, Elf3, Eml1, En1, Enah, Ep300, Epcam, Ercc1, Ercc2, Eri1, Esx1, Etv1, Evc, Fbln1, Fbn2, Fbxl20,
Fbxo11, Fgf23, Flg, Fgfr1, Fgfr2, Fgfr3, Fig4, Fkbp8, Flnb, Flvcr1, Fos, Fosb, Fosl2, Foxa2, Foxb1, Foxf2, Foxk1, Foxl1, Foxn1, Foxp2, Foxp3, Fus, Fzd2, Gabrb1, Gabrb3, Galc,
Gars1, Gata2, Gata3, Gfap, Gfi1, Ghr, Gja1, Glg1, Gli2, Glis3, Glra1, Glrb, Gnal, Gnao1, Gnasas1, Gnb5, Gnptab, Gpd2, Grhl1, Gria1, Gria2, Grid2, Grin2b, Grip1, Grm1,
Gsx1, Gtf2i, Gtf2ird1, GULOP, Gusb, H2ax, H3f3a, H3f3b, Hax1, Hbegf, Hcn2, Hdac2, Hdac4, Herc2, Hey2, Hgs, Hk1, HLA-DMA, Hmga2, Hmox1, Hmx1, Hnf1a, Hnrnpd, Hoxa13, Hoxb1,
Hoxb2, Hoxb4, Hoxc8, Hpn, Hpse2, Hr, Hs6st1, Hspa5, Htt, Hydin, Ibsp, Icmt, Id1, Id2, Ift38, Igf1, Igf2, Ikzf1, Il2ra, Il6st, Inhba, Inpp4a, Inpp5d, Intu, Invs,
Ip6k1, Irs1, Irx5, Itgb1bp1, Itpr1, Itsn1, Jak1, Jun, Kat2a, Kat6b, Kcna1, Kcna2, Kcnab2, Kcnj10, Kcnj6, Kcnn2, Kcnq1ot1, Kcnq2, Kcnq3, Kdm2b, Kdm5a, Kdm6a, Keap1, Kif14, Kif1a,
Kif27, Kirrel1, Kitl, Kl, Klc1, Klf6, Klhl40, Kmt2a, Kmt2e, Kmt5b, Kras, Krt16, Krt25, L1cam, Lactb2, Lama2, Lama5, Lamc1, Large1, Lbr, Ldb3, Ldha, Lef1, Lgi1, Lgi4,
Lgr4, Lhx3, Lhx9, Lif, Lifr, Lig4, Lin28a, Lin28b, Lipi, Lmna, Lmod3, Lmx1a, Lpar1, Lrig2, Lrp4, Lrp6, Ltbp3, Ltbp4, Ltn1, Lum, Mad2l2, Maf, Maml1, Map1b, Map3k4, Mapk1,
Mapk8ip2, Marcks, Mbd5, Mbnl2, Mboat7, Mcoln3, Mcu, Mdfi, Mecom, Med1, Mefv, Meg3, Mesp2, Mex3c, Mgp, Mir140, Mir205, Mir92-1, Mitf, Mllt3, Mmp14, Mmp2, Mnt, Mgat2, Msi2,
Mta2, Psap, Mtf2, Mtor, Myb, Mybl1, Myo10, Myo5a, Myo6, Myo7a, Myof, Nbea, Ncoa2, Ncoa3, Ndrg1, Ndufs4, Nectin1, Nek1, Neurod1, Neurog2, Nfe2, Nfia, Nfic, Nfix, Nfkb2,
Nfkbia, Ngf, Ngfr, Nipbl, Nodal, Myc, Nox3, Npas3, Npc1, Npepps, Nphs2, Nppc, Npr2, Npy6r, Nr2c2, Nr2e1, Nr2f2, Nrdc, Nrip1, Nrp1, Nrp2, Nsdhl, Nsun2, Ntf3, Ntrk1,
Ntrk2, Ntrk3, Oat, Oca2, Ophn1, Orai1, Ostm1, Otc, Otp, Otx2, Ovol1, P3h1, Pa2g4, Pafah1b1, Pah, Pank2, Pappa2, Patz1, Pax1, Pax3, Pax4, Pax5, Pax6, Pax7, Pax9,
Pbx1, Pcdh10, Pcdh15, Pck1, Pclo, Pdcd6ip, Pdgfa, Pdgfra, Pdgfrb, Pdpk1, Pdx1, Pepd, Pex10, Pex7, Ggt1, Phb1, Phc1, Phex, Phf20, Phip, Phospho1, Pias1, Picalm, Pigv, Pik3c2a,
Pitx2, Pitx3, Plcb1, Plcb4, Plcd1, Pld4, Plk2, Plxna2, Pmm2, Polb, Poldip2, Pomgnt1, Postn, Pot1b, Pou1f1, Pou3f1, Pou3f2, Pou4f3, Ppard, Ppib, Ppm1d, Ppp2r5c, Prepl, Prickle1, Prkce,
Pkd1, Prkn, Rax, Prkra, Prop1, Prrx1, Psen1, Pten, Pthlh, Ptk2, Ptpn11, Ptpn2, Ptpn6, Ptpn9, Pmp22, Raf1, Rag2, Ranbp9, Rbl1, Rbm47, Rcan2, Recql4, Rela, Relb, Reln, Rere,
Rgs10, Rgs7, Rhob, Rims2, Rlf, Rln1, Rln3, Rnf8, Rock2, Ror2, Rora, Rorb, Rpl38, Rps27l, Rps6ka3, Rps6kb1, Rps7, Runx1, Runx2, Runx3, Safb, Satb1, Scap, Cd36, Scd1, Scg5,
Scn3a, Scn8a, Scn9a, Scube2, Scube3, Scyl1, Sec61a1, Sema3a, Sema3f, Sgpp1, Sgta, Sh2b1, Sh3pxd2b, Sidt2, Sik3, Sirt1, Sirt6, Six1, Skor2, Slc12a2, Slc12a5, Slc13a1, Slc17a5, Slc17a7, Slc18a2,
Slc30a5, Slc34a1, Slc38a3, Slc39a14, Slc39a4, Slc44a2, Slc45a2, Slc4a1, Slc4a4, Slc5a3, Slc6a19, Slc6a3, Slc6a5, Slc7a10, Slc7a1, Slc9a1, Smad3, Smad7, Smarcad1, Smc6, Smn1, Smoc1, Smpd3, Snai2, Snap25,
Snrpn, Snx5, Socs1, Sod2, Xdh, Sos1, Sox18, Sox2, Sox6, Sp1, Sp3, Sp4, Sp6, Spi1, Spry2, Spta1, Sptb, Sptbn4, Src, Add1, Ss18l1, Stat1, Stat3, Stk36, Stra6,
Stx1b, Sulf2, Sumf1, Surf1, Sv2a, Sv2b, T, Tal1, Taok2, Tarbp2, Tbc1d4, Tbx10, Tbx15, Tbx3, Tcf3, Tcirg1, Tenm4, Tent5a, Terc, Tet1, Tfam, Tfap2a, Tfap2c, Tg, Tgfa,
Tgfb1, Tgif1, Tgm1, Th, Thoc1, Thrb, THUMPD3-AS1, Tlr4, Tmco1, Tmeff2, Tmprss6, Tnfaip3, Tnfrsf11a, Tnfrsf11b, Tnfsf11, Tnip1, Tnnt3, Top2b, TP53BP2, Tph2, Tpo, Traf2, Traf3, Traf6, Trip13,
Trp53, Trp53bp1, Trp73, Trpc3, Tshr, Ttc8, Twist1, Twsg1, Tyrp1, Ubb, Ube2j1, Ube3b, Ulk4, Unc5c, Usf2, Usp14, Vac14, Vamp1, Vax2, Vcp, Vdr, Vegfa, Vldlr, Wasf1, Wdr1,
Wfs1, Wnt2, Wnt5a, Wwox, Wwp2, Wwtr1, Xrcc5, Xrcc6, Xylt1, Ywhaz, Zbtb20, Zdhhc13, Zeb1, Zfhx3, Zfp36l2, Zfp385a, Zfp423, Zfp521, Zmpste24, ZNF384

Gene list: MP:0001265 decreased body size
